Organism: Homo sapiens
Source: Harmonizome dataset Allen Brain Atlas Prenatal Human Brain Tissue Gene Expression Profiles
Set type: tissue
Association: gene-tissue associations by differential expression of gene across tissues
Measurement: gene expression by microarray

High expression (690):
SCAMP4, SCML2, CSN3, PLVAP, IL22RA2, ZNF33A, NUDT5, LOC93622, GPR156, CORO1C, TLCD5, CCER2, H3C15, GALNT6, SEMA6C, AMOTL1, CIRBP, NSMCE1, GTF3C2, ABHD16A, LOC441722, DMRTA1, PYHIN1, INO80C, HSCB,
SMR3B, TMEM253, ST13P18, NOSIP, G6PC3, RASGEF1B, APEX1, MKRN3, KXD1, ACP3, ARSH, OR8U1, TMED4, LAMA5, CREB1, DDX55, GCG, IZUMO2, ITPRID1, BORCS8, ACSM2A, NKX3-2, FHDC1, VAX2, ARL6IP6,
MBTPS1, TOB2P1, ST13P2, FRG1, HHLA1, ATP6V0E1, DISP3, VN1R10P, ZHX2, LEPROTL1, JMJD6, LOC400756, RBM8A, PDLIM2, ST13P4, GLRX5, FRS2, ZNF394, SLC2A5, LY6G6D, ISY1, EIF1P3, PECR, NR1H2, DENND11,
CCNL1, PRDX1, CYP7A1, LOC727803, H2AC7, MRC2, LOC100287704, PIGU, SLC9A4, H3-3B, P2RX1, DOCK2, ARHGEF2, KCTD6, IP6K1, ZHX3, H2AC15, TOMM20P4, HNRNPA1, ZFY, RAB21, LSM14A, MRPL51, RPS3, ZNF180,
GADD45G, MACF1, BTF3P11, RHCG, RBM48, H3C3, DMRTB1, IL20RB, P2RX4, UBE2J1, CCDC50, H2AC12, ZGRF1, GTF2IP1, OR8B8, CERK, NUP160, ACTL6A, H3C1, H2AC20, TMEM158, ARHGEF39, TMEM200C, ST8SIA4, EXOSC3,
NPVF, MYT1, HES6, MRPL53, CCL19, NLRC5, FAM221A, SERPING1, MTG1, RUMY4, MIR9-3HG, TBC1D5, DPF2, NAIP, TP53, DNAAF2, C1orf50, CTAG2, GSX2, SGF29, APOL4, CBX8, H2AC13, OR7E36P, SPG7,
HMCES, KMT5C, CHMP1B, C18ORF21, CNBP, DPM1, ABCB4, ST13P1, H2AC6, UXT, SMARCE1, ZNF286A, ZNF441, MRPL9, PRKX, ZNF182, RAB9BP1, TTI2, H4C14, FANCF, HOMER3, HMGN1, IKBIP, SMIM20, CDKN1B,
LRP5, PRKG2, GSTZ1, PHF21B, ATP5PF, TGFB1, SIGLEC7, BET1, HCRT, H2AC25, DDAH2, HDAC3, MRPL11, DANCR, DLX5, KLF17, BCCIP, CENPV, CREB3L4, SRSF9, ATPAF2, SFXN2, RAB9A, OR1D5, CARD8,
ATP6V1G3, WRN, SORBS2, HNRNPA1P35, UNC5D, PAIP2, CECR2, ZNF217, CHCHD2, SAAL1, SYF2, CCNG2, ABT1, LSM5, CERS5, LPCAT3, EIF3I, MRPL33, CRIPT, ACIN1, ZNF664, H2AC17, KRT17P5, RGS1, LOC646903,
GPD1, MOB2, H2AB2, STAP2, PPP6R3, RALBP1, STAT3, SETD7, HNRNPA1P33, AKAIN1, ZNF490, OR56B1, HYPK, IREB2, SNRPCP2, UNK, H2AC21, CHTF8, GTF2A2, ADSL, ST13, LINC00543, ROBO2, ZNF367, PCNP,
WDR83OS, NUBP1, GKN2, ZNF207, DIABLO, H4C11, NEDD4L, AMOTL2, MIX23, RBM7, PSEN1, RTTN, SNRNP27, H1-1, MFAP2, THYN1, RPL3P2, PCDHB6, PCDHB11, ZSCAN20, OR7E5P, RAB4A, MAML1, LSM2, NGDN,
KLHL7, MED28, METTL17, OR2A4, PCDHB13, ASMT, NRF1, PRKD2, TPT1P9, LOC729088, ERCC1, CAB39L, TMEM131L, SGCB, ARID4B, MED17, EIF3G, RAD9B, GPN2, PPP1R17, H2AC4, NME4, WDFY1, H2BC7, ECE1,
GNPDA1, SHMT2, H4C12, ARAF, CA3, LTO1, PRND, H4C1, CLTRN, FGFR2, GABARAP, CDCA5, NXN, TSPAN31, PRSS33, HSD17B11, ZCCHC9, H3C11, SNX8, CPNE3, H2BC5, LOC643438, H2BC6, TPCN2, BANP,
ELAVL1, PCBP2, CDHR1, CCDC93, SDCBP, DEDD, RACK1, DLX6-AS1, CEMIP2, H2BC13, RNF114, GPR39, STAM, POLR2C, WARS2, RAB5C, PRKY, CCL28, RRN3, LRP8, TRMO, N4BP1, SELENBP1, SSH1, MFNG,
ALKBH1, ZNF143, HPS5, TANK, ZCCHC4, BTG1, ATE1, MAGEB3, DIDO1, LAMTOR5, SERINC2, PCDHB15, H2BC21, CNR1, RTF2, STOML2, TUBGCP3, SNAPIN, LYAR, GPR108, PIGH, MSH5, SCAMP2, SLC1A5, RC3H2,
GNG10, GADD45A, H2BC14, MIR99AHG, NINJ1, MBD6, BATF, H2AC8, NHLH1, PGRMC2, HTRA4, RPL10P1, H2BC17, CHCHD3, CSNK2B, PFN2, LIAS, TBXAS1, SNHG1, FLJ20518, LOC286359, TIMELESS, EDRF1, PPIE, PRELID3B,
PCDHGB6, RBMXL3, ADAMTS7P3, LTBP3, H2BC3, ZSCAN9, ARAP3, UFSP2, MITD1, ELP5, RRP8, RGS18, HDAC8, PADI6, TEX12, POLDIP3, ANG, NFKBIL1, BTG3, PRAG1, H2BC8, LOC389842, CTDSP2, THOC2, H2AZ2,
MED30, RAB8A, IRF7, LOC100129492, NNMT, TEAD2, TGIF1, SMG8, TAX1BP3, KIAA1755, LRTM3, LSM6, FBXL12, VGLL4, SNRPD2P1, BSDC1, BCOR, DNAJC4, BRIP1, EMX2, WDR76, ALX4, HNRNPA1P12, LOC100132356, CEP44,
GALK1, BEST3, MAD2L2, MRGBP, CLRN1, SEC16B, SOX11, HNRNPA1P60, NRM, PPFIBP2, NAALADL1, SEPSECS, H3C4, TP53BP2, NCK1, RNASE9, PAGR1, AADACL4, EPB41L5, LOC100506282, OR5M3, SCIMP, MTNAP1, SIVA1, MPLKIP,
ACADSB, GDF2, SLCO4C1, SCRN2, DMRTA2, ZNF205-AS1, EOMES, OGFOD2, NOX4, CACNA2D4, TXNDC15, XKR5, DCPS, KCNN3, COA5, OR4C11, JPX, BOLA2, BACH1, MGC16275, FLJ31715, LINC01530, MRPL58, SOX4, PLS3,
PSRC1, CCS, SENP8, CBR4, MRGPRE, PIN4, EEF1AKMT2, LOC646517, BMF, ZNF620, RPP30, N4BP2L1, SDC2, DMAC2, HPSE2, CNN2, USE1, FBLN1, FAM53B, SNX33, PGGT1B, SLCO6A1, ST8SIA1, CAPZB, WDFY3,
GABPB1, LMF2, ZKSCAN3, PHYKPL, RNASE4, NASP, CTNNA1, LOC554174, NOP53, CIAO2A, ACSM1, TMA16, ATXN7L2, DUSP16, FABP5P3, SARS2, RBPJP6, TIMM10B, OGFOD3, SELENOP, PPP1R35, CLIC4, TMPO, MRPS14, LAMA3,
HJURP, INSM1, H4C9, MAPRE1, LTA4H, STX8, AKAP8, AVP, TEX101, POLR2H, LOC145837, TIMM9, AKIRIN2, PMF1, CPXM1, RGR, ZNF559, H2BC9, OPN3, CDK5RAP2, CDNF, PGAP1, TMEM63A, IGFBPL1, EFS,
MTCL1, GRAP, SKA2, INHBB, RBM18, MBD2, HBP1, CPN1, LOC401127, H3-5, RNF122, INTS14, EMX2OS, NDP, SNAP23, DLEU1, CD164, LINC01205, PLEKHA3, ELAPOR1, TCAIM, SLC37A4, MEX3B, RRP1B, CDCA7,
DENND6A, PRDX2, PET100, DET1, SMIM7, ORC1, CTTN, ITGB8, DHRSX, SUMO2, LINC00307, H2AC16, H2AC19, H1-0, NEUROD4, OSER1, CDC26, RGP1, RBP1, H2BC10, RPGRIP1, LINC01191, OR11H1, CYTH3, PTH2R,
ASF1A, TOR1AIP1, CDKN2C, GEMIN4, NKAP, HMGN2P46, APOA5, EDEM1, MIER3, CITED1, ZNF619, CRNKL1, AKR7L, TYMP, MAD2L1, H4C13, H3C8, HS3ST1, CHIC2, ATP5PO, LINC01089, C19orf48P, C15orf40, ARRDC3, IP6K2,
SLAIN1, EIF2AK3, SPAG9, DUSP10, GPS2, LMAN2L, MAP3K20, PPIL3, ARL4D, SNX1, GCA, DUSP11, ASB1, ATP6V1G1, SRP9, TLR6, DTWD1, UNQ6494, ZNF221, INTS2, SIK2, INSIG2, BAZ2B, TMEM186, GAR1,
MAGOH, PENK, RANBP1, AGPAT4-IT1, PLCE1, MAT2B, CLK3, H3C13, SRMS, IDH2, PPP4C, MGC72080, GAS1, SYT11, CLEC1B

Low expression (706):
DTX4, HSPH1, LINGO2, LINC01140, OGFOD1, RASGEF1A, ZC3H12B, LMLN, KCNK1, CALHM6, LOC100287525, REEP6, FAM81A, ZNF648, ANKRD42, ANKRD45, PGP, CFAP92, ZNF271P, CARMIL2, TYW5, PRR29, NPR1, DZIP3, LOC100289350,
KNDC1, OPRL1, LRRTM1, TMEM266, RARS1, KAZN, HOMER2, CPPED1, PIAS2, FCRLB, ARMC9, TRAF3, SYNJ2, FAM169A, KAZALD1, TNFSF9, FRMPD4, ARHGAP20, GGNBP2, PPM1H, SMKR1, GIT1, SCN9A, PPP3R1, AHRR,
KCNN2, SMTNL2, MAPDA, DHDH, DENND10, CYB5D2, SPATA17, XXYLT1, NECAB1, STAR, WDR7, ERCC4, SPRR2G, B3GAT1-DT, URB1, TCP10L3, ABHD17C, CAND2, CAMK2A, DACT3, RAB11FIP2, RGS9BP, CCDC181, CLOCK, HSDL2-AS1,
OSTM1, FGF4, OSBPL1A, NRG3, CCR6, BEAN1, CYSRT1, SACK1H, DRC9, PP14571, FAM133A, ERICH2, SLC30A10, NT5DC3, TPRG1L, CRYBG2, CYP2E1, NAGLU, SPATA4, WNT10B, PPL, LRRC4C, ZNF470, INHBE, RUNDC1,
HCRTR2, SLC25A41, ATP1A1, ZNF324B, TLCD4, FAM43B, MTUS2, LGALS13, NAPG, NLRP9, CNTN6, CRYBB3, RAB43, LINC01106, ATP2B3, SIGLEC6, NOVA2, GLIS2, SERPINI1, SNAI3-AS1, MAMLD1, PACSIN1, RASL10B, POM121C, RHBDD3,
RIMBP3, UBE4A, APOA1, TMEM191A, KLHL3, POLR1F, CNTNAP5, ITGA8, PRPH2, HDAC11, SNX21, GPR153, CTXN2, LYPD5, HTR5A, PTPN3, CLSTN2, PSEN2, GPLD1, BCLAF3, HPCAL4, MDGA2, ETV7, NPTXR, PYGM,
ULK3, ATP1A3, ADCY5, NPEPPS, CALB1, C8orf34, LPIN2, MIR22HG, PPEF1, GTF2H5, CNTNAP1, ATR, RPS6KA4, SYTL2, OR6Q1, SGSM1, PITPNM1, PIGK, SLC35C1, FLT3, GPR68, PANK3, ATP2B1, LRRC73, SAXO2,
UBE2Z, HLF, PELI3, SLC7A4, PAXIP1-DT, GORASP1, ABCC10, ROPN1L, AP1M2, PHOSPHO1, LINC01278, PARM1, ZFP2, IQCH, POLR3H, ZNF239, CACNB2, VLDLR-AS1, SLFNL1, SRPRB, FBXL17, TUBA3C, RABL2B, FAM120A2P, ACTN2,
FADS6, HMGCS2, HPGD, HS3ST4, RGS11, PRKCE, AHR, XK, SPATA33, VPS9D1, CDH18, LGR4, CDH9, FERRY3, LOC642852, ACTRT1, AMPD2, PCDHAC2, PCP4, FAABTP, ERRFI1, BAAT, ATP1A4, ST6GALNAC5, KRT28,
MMD, SLC66A1LP, ANKRD33B, CABIN1, ARL6IP5, LSM11, ANKRD28, MAP9, DNAJB8, CIDEB, TMEM117, KCNQ5, PIK3R1, LPA, ADCY6, SLC46A1, FLJ45248, FGF7, SNPH, TMIE, PRORSD1P, DIPK1A, SYT3, GPRASP2, MTHFD1L,
TMEM125, EXOC3L2, SLC2A13, IL17C, ABCA7, MOK, OCM2, OR2L13, ATP5MC1P5, LINC01126, CLEC4G, KRT17, RCBTB1, PTPRE, TDRD7, RAB3B, IL1RAP, PABPC1L2A, C2CD2, ICAM5, CCDC30, GALNT11, SPATA20, PATE3, ABCA6,
FBXO36, RIT2, UCN3, PCYOX1, EPHA1, GNAL, SNCA, FAR2, ATP8A2, IL12RB1, RGS7BP, OR5H1, PACRG, ERC2-IT1, MNT, AMER1, OPCML, HSPA9, ACSL3, CDH13, PRLH, EFR3A, CHAD, CEP126, PHF24,
AMD1, PNMA3, PIGW, RRN3P3, TOM1, RTN4RL1, TMEM250, USP27X, PDZD2, LTB4R, ADAMTS3, RASAL1, TMEM170B, SLIT3, EDEM3, FAM20B, LINC00957, TDRD10, GUCY1A2, XAF1, C8orf48, PODXL, TMEM126A, DZIP1, NAAA,
OSGIN2, GOT2, PSMD1, ASB15, GNAZ, LYPLA2P1, RABEP1, CALN1, USP43, COA7, PHLDA2, RWDD2B, FGF12, WNT7B, SLC68A1, TOM1L2, MTURN, ZBTB47, GPRASP1, BICDL1, TMEM191C, LOC554207, SLC33A2, OR7D4, DNAJC25,
TMEM174, SPESP1, SLC25A45, KIFC3, GABBR2, EZHIP, NWD2, SULT1A2, STAG3L1, RNF216P1, SCAMP1, B3GNT4, LIPJ, EPPK1, YBX2, ASB12, ATP5IF1, NEFM, ZCCHC17, DPRX, NEURL1B, POMT1, NTRK2, FAT3, CCN3,
ZFYVE28, CEACAM16, HCG18, ENDOD1, C12orf76, SPACA9, SLITRK6, NAXD, LMTK1, SNTG2, CHMP2B, TRIB3, EFNB3, MICAL2, RRAGC, KRAS, PFKFB2, PLPP6, FGF14, SLITRK5, ANO2, CAMK2B, PRNP, PRICKLE2, LGALSL,
FBXO33, RYR3, RIPK2, GCK, FAM161A, HOOK1, APCS, CSTL1, ACSL4, P4HA2, ENTPD7, SLC25A25, TIRAP, TSPAN4, CSMD2, SORCS1, WTIP, MACROD2, RFPL1, MFSD6L, METTL5, NGB, UROS, FAAH, CCDC24,
ERICH5, ATG9B, STPG1, PDXK, B3GALNT1, CPNE7, DIS3L, CDKL2, RBP4, NGEF, LRIF1, NRG2, ATG9A, SLC30A4, PPM1E, LINC01128, TLN2, NUDT18, CYP11A1, ZNF365, CDS1, C11orf87, BMAL1, RIIAD1, RHOF,
C2orf15, CYB561, OPRK1, RAB39A, STARD4, CLTC, DNAJB14, RNF126, RNF215, TMEM229A, SUSD4, LRRC2, MMP9, LGI1, CR2, NCALD, TRIM67, PNPLA3, CDC42SE1, TMEM145, TMEM232, DAB2IP, LGI2, LOC90784, PDGFA,
HSP90AA1, RCAN2, CNGB1, ERICH3, RANBP17, MAN2A1, ZFPM2, SERPINB2, KCNMA1, STYK1, OGDHL, KIF17, ZC3H12D, GALNT1, ZNF879, SNORC, PLA2G4C, GPR155, ZNF853, RAB1B, CACNA2D3, SLC27A6, PKP4, SNX10, NYAP2,
CUEDC1, CEP19, VPS50, HCN4, HLA-DRB4, MYADM, TPST2, ZNF473CR, PPP3CB, GABARAPL3, YWHAB, IL10RA, SBDSP1, FNDC10, PPP1R2, GAS8-AS1, HS3ST5, KRT222, GRK3, PLPP4, LOC388248, DOCK9, LOC100133920, GOLGA2P5, MAN1A2,
CLBA1, TRIM51EP, AP4S1, C3orf80, WNK3, DRC11, RASAL2, HACD1, ORAI2, UFSP1, LZTS3, SMIM10L2A, NKX3-1, KRTAP10-2, FAM234B, SULT1A4, MAGEB2, SLC22A4, UQCRQ, NCEH1, TMEM121, SLC38A7, NOP58, CXCL5, AHNAK2,
CYP26B1, ZNF517, ANK1, MEF2A, MYO5A, SPEG, REV1, RESP18, HMGCR, GREM2, MCF2, GIPC3, SLC8A3, GABRA5, SOWAHA, PPM1M, PRKCB, LRRC4, ARPC2, SEC61A2, INKA1, TAFA2, ABCA5, PSD, MLF1,
TSPOAP1, RNF32, R3HDM1, SEPTIN4, SH2D5, DUSP7, CFAP157, MTCH2, DNAH7, ICA1, BTBD8, BFSP1, FADS3, KIAA0319, TBC1D3P5, KCNK12, SMAD2, LRRTM4, DKFZP434A062, EIF2A, NEBL, CHST2, ARLN, GALNT10, CDC42EP2,
CTXN1, KRT35, TMEM229B, SLC12A5, ZNF503, B3GNT7, ITGA3, UBE2E2, PRDM9, MLLT6, TRIM7, SLC4A9, TTC39A, MARCHF2, LOC401176, TBC1D32, IQSEC3, MESP1, PAQR7, SATL1, DUSP3, SPRN, CFAP36, ARHGDIG, C16orf96,
FDX2, RAB33B, NRCAM, ANKMY2, MAP1B, FZR1, SSTR1, C6orf136, PTPRH, CSMD3, PDZD4, RSPH4A, KCTD17, RAP1GDS1, NDUFAF4, GDPD5, RELN, KSR2, TMEM61, CLUL1, MAT1A, PLCH2, KRTAP10-12, ANKRD20A12P, GAREM1,
KRT19, TENT4B, THEMIS, IFT20, PCSK2, RADIL, XKR4, ARL3, SAMHD1, SSC4D, LRRN3, MAP1A, ESRRG, GPR12, SLC25A36, POLE4, GUCY1B1, ADGRL1, DGKZ, DTNBP1, GOLT1A, LONRF2, HMGCLL1, SCN2A, DYNLT3,
CCDC6, FUT6, PEX16, MAP2K4, VPREB3, SYNGR3, ARID3C, KIFAP3, ATP2C2, MRAP2, ADGRB3, RRAS2, LOC644794, PARD6A, IL13RA2, SIRPB2, PAK6, DHCR24, RHOV, SPATA6L, CCDC184, PSMG1, NECAB2, DAAM1, SIMC1,
MCRIP2, GABRG2, TIPE1, CHRND, KIAA1549L, HOMER1

Gene set: inner SZ in posteroinferior (ventral) parietal cortex
